# FOXA2 (forkhead box A2)

Organism: Homo sapiens
Source: ChEA3, ReMap ChIP-seq library
Content: genes near the strongest ChIP-seq peaks of the factor, merged over experiments

Putative targets (1454):
IRF2BP2, HES1, MIR5188, UBC, LINC00184, RNU6-927P, TM4SF1, TM4SF1-AS1, RN7SL215P, MTUS1, ATXN1, RNU6-450P, MIR21, ADGRG6, MLLT10, SKIDA1, RNU7-195P, TNS3, FGA, ELL2, ZMYND8, SMAD3, LGALS8, CADM1, SPATS2L,
TLE3, ZMIZ1, ANKRD40, USP3, ZMIZ1-AS1, SCARB1, RNA5SP44, ETS2, DLGAP1-AS2, IRF2BPL, MIR1469, ABALON, TTC6, LGALS8-AS1, APOLD1, FOXA1, KLF6, ACTN4, ZFP36L2, CDKN1B, PROX1-AS1, LINC01126, LINC02288, H2BC8, H4C5,
H2AC8, HOXA-AS2, H2BC7, H2AC7, PROX1, MIR4714, NR1D1, NR2F2-AS1, SDC4, FN1, BCL2L1, H3C4, LINC01348, AHNAK, RARA-AS1, H3C6, PLD1, LINC00261, PCBP1-AS1, DLGAP1-AS1, TMEM212, NR2F2, ID2, HOXA2, LINC01447,
MIR3175, FGG, CHD2, DUSP1, FLNB, FAM174B, LINC01554, SLC38A2, LAMB1, ID2-AS1, RN7SL108P, MALAT1, LRP11, PHLDB2, FOXA2, ZNF608, LINC01303, FOXP1-IT1, HEXIM1, H1-3, HOXA-AS3, TRIM7, ATP9A, ASB4, FGL1,
CYB5D1, TMEM88, NEDD4L, SYNJ2-IT1, NR5A2, HOXA4, MBNL2, LINC01816, IRS1, LINC00880, HNF1A-AS1, HEXIM2, PER1, HNRNPLL, ROCK2, FLNB-AS1, DUSP6, ERRFI1, DENND4A, SNORD42B, SNORD4A, SNORD42A, SNORD4B, NEK8, RNU7-94P,
MIR1915HG, HNF1A, RPL23A, TTR, H4C6, TLCD1, RN7SL734P, H3C2, RAB34, TCF7L2, AFP, MIR6081, HOXA1, H2AC14, H2BC14, VAMP2, H2AC4, FOXP1, MIR1915, HOTAIRM1, CUEDC1, LINC01962, H4C4, MYH9, LUC7L3,
TFPI, BCL6, ADORA2A-AS1, RNF113B, MIR4692, PTP4A1, LINC01977, LINC01526, H4C11, RNU7-107P, TRIM41, WWOX-AS1, RAD23B, MIR4638, TOB1, MIR6747, TNRC18, APOB, HEXB, H4C2, NAV2-AS3, H3C10, NHERF2, SYNJ2, EPAS1,
PDCD4, TMEM107, UPB1, TOB1-AS1, SNORD118, TLE1, PDCD4-AS1, ENC1, H4C12, FGB, MIR4505, LYZ, MIR3189, RN7SL398P, ZFP36L1, TXNIP, H2AC13, H4C7, H2BC13, SMAD7, LMCD1, H2BC3, CLU, MIR6843, AXIN2,
KDM6B, TAT, H3C7, TOX3, PCBP1, MEIS2, AHCYL1, NEAT1, H2BC9, WSB1, DHCR24, PCM1, MIR4522, VEZF1, RNU6-609P, PROCA1, VAMP5, BORCS6, H3C3, GSN-AS1, PDLIM1, CHASERR, LINC02413, MIR629, CDC42EP4,
MIR26A1, DEPP1, MARCKS, MED13L, PROC, SPAG9, HJV, RNU6-608P, CAPN9, XBP1, TAT-AS1, ADM, PDLIM5, LAMA5, COBL, LRIG1, MIR612, COG1, AMPD3, AFF1, ARAP1, GDF15, PON2, HMGCS2, BAIAP2L1,
LINC02541, SP3, TMIGD1, ZNF19, LNX2, PLCD3, ZC3H4, SAE1, VILL, TMBIM1, H2BC15, SCGN, ADD3, POLR1D, STARD10, CFLAR, MIDN, TCP11L2, LINC00862, RARA, SOX9, SBF2, ACBD4, UPP2-IT1, MIR4492,
RNU6-990P, EEF1G, EFNA1, AHSG, HNMT, H2AC15, TRIB3, DHRS3, MIR6883, MEGF9, IL1R1, FAT1, CBX8, CCN1, H4C1, CP, CAPZA2, MIR326, SYS1, FURIN, TXNDC11, RN7SL328P, SCD, ARID1A, HMGN4,
H3C8, MSL1, UTRN, NUAK2, SNTB1, MIR5197, MOGS, YAP1, RNF181, ERCC1, H2BC10, RNU6-1061P, ZNRF3, APOBEC2, TSKU, LRRC25, WEE1, RNU6-958P, MIR4491, MMD, BMF-AS1, DDAH1, RHOB, RIPK4, RN7SL219P,
H4C8, LINC01714, RN7SL636P, VAMP8, GGCX, H3C1, TSPO2, RN7SL126P, ALB, SREBF1, MIR4729, PKD1L1-AS1, RNU4-47P, ZNF395, ADAMTSL4-AS1, LINC01798, UGDH, FRAT1, LINC01132, MAST4-AS1, UGDH-AS1, RASSF10, SYS1-DBNDD2, CKAP4, DLEU2,
RNU6-716P, IER5, WWC2, WWC2-AS2, CIRBP, ARRB1, MIR4470, ANXA2, ATP5F1D, ASPH, UPK2, RN7SL600P, SLC2A2, RNU6-20P, FZD5, MAP3K2, SLC16A5, FOSB, AGT, MRPL53, HOXA5, ERN1, LINC00963, UNC5CL, WBP1,
GPRC5C, EHF, BCL9L, CBX4, MIR4783, SIM1, IGF2BP1, PBOV1, LINC01354, ABHD2, RFK, RNU7-45P, IGF1R, RN7SL473P, PDLIM2, PLOD2, IGF2BP3, B4GALT1-AS1, CSNK1D, CAMK2D, HNF4A-AS1, TMEM51-AS2, FOXQ1, FYB2, CRIM1,
AURKB, MCL1, DOCK5, ATP1B1, B4GALT1, ZNF217, TTLL6, LINC01910, GPR19, ECE1, LRP1, RN7SL363P, NPW, SLC25A36, MIR587, LAMA5-AS1, ZNF598, RNU1-7P, MIR33B, CTDSP2, ETV4, YEATS4, RNU7-103P, LINC02532, C1orf116,
RNA5SP40, MIR6777, PPM1N, MRPS23, SNORA14A, THUMPD3-AS1, MIR3646, MYOM1, LRAT, SNHG25, SNORD104, ZKSCAN1, CCDC34, SETD5, SNORA50C, INO80B-WBP1, RNF32-DT, INO80B, RN7SL706P, MIR4466, NUDT9, PFKFB2, TIPARP-AS1, CTDSP1, H1-2,
SNORD17, RNF32, CBARP, FOS, LINC00525, RNU6-570P, SLC50A1, ARID5B, ARID1B, LINC01900, TRNP1, FOXF2-DT, PNRC1, USP39, RNY4P34, MIR6513, CITED2, FNDC3B, STAT6, SHROOM1, TMEM150A, LINC00479, QKI, IL6ST, CAHM,
RNU6-742P, MIR6814, NAV2-AS2, LRP5, MIR2278, MINDY1, RNY1P14, PRUNE1, MGME1, DDI2, LINC01970, SNX5, ID3, TRAF4, MIR6070, LINC00112, IMPA2, MIR4802, H1-1, MIR3921, SIPA1L3, RAPGEF5, ITGB1-DT, RAB4A, MIR3128,
LARP1, NDUFV2, BBC3, DDIT4-AS1, DDIT4, ANG, RNASE4, CAPN2, TIPARP, S100A10, RNU6-171P, CLMN, WDR87, HOXB1, RN7SL803P, OLMALINC, LINC02489, ABCA1, PARD6B, CLIP1, HERPUD1, ARL15, ARHGAP18, CALM2, CXXC5-AS1,
MNX1-AS1, MNX1, RNA5SP448, C9, TMEM63A, ADD3-AS1, LINC02015, RNU2-39P, C6orf141, TPM1-AS, BCYRN1, LINC00570, NT5DC3, CCDC9, NRSN2-AS1, KLF5, SORBS3, TSC2, LIVAR, MIR1284, PLXND1, LINC01909, ZFP36, RFFL, AGFG1,
FOXP4, LINC00324, CEBPA, KRT18, PHLDA1, LURAP1L-AS1, NUAK1, RNU6-384P, CEBPA-DT, RNA5SP277, BMI1, FOXP4-AS1, ZSWIM6, RNU1-70P, CD28, KRT8, SOX13, FRAT2, MIR4316, NTHL1, EZR, BBOX1-AS1, S100P, AMIGO2, NDST1-AS1,
EPCAM, LINC00111, GPR171, LINC01619, RNU7-156P, NDST1, KRT19, BFSP1, RNU6-117P, DSTN, EGOT, LINC01220, ID1, PCED1B, MIR135A2, RAI1, EZR-AS1, SLC11A1, NRSN2, DSP, GAPLINC, CXXC5, SBK3, RASSF6, RTN2,
TTC31, ITPRIPL2, MNX1-AS2, ABCC3, PRR34, MIR26B, SSTR2, MIRLET7BHG, NHERF1, MIR3615, PRR34-AS1, CCDC142, CCN2, JARID2-AS1, RNA5SP192, ITPRID2, MIR4530, NAA20, HHEX, GNA12, PPP2R5A, GLRX2, LINC00543, RNA5SP429, YPEL2,
PKDCC, CASC19, COMMD3-BMI1, CLDN1, SPINT1-AS1, CLDN16, PIM1, TSHZ1, SPINT1, EXT1, GPRC5A, ELF3-AS1, DACT2, MGST2, LINC02324, LINC02028, MAFK, RNU7-179P, H2AC6, GRAMD2B, H2BC4, TPM1, MAT2A, COMMD3, LTBR,
CHKA, RNU6-971P, H4C9, MIR3190, RHPN2, HISLA, CIC, H2BC12, RN7SL391P, PPP1R14D, MIR3193, SLC35D2, LINC02481, MIR5591, CMIP, BTG1, MIR4257, GSE1, TPM3, SPTSSB, LINC00881, TNFRSF1A, H2AC12, RAPGEF1, MIR4450,
CHPT1, LINC01991, PDGFC, DUSP4, WDFY1, RFX3, MIR190B, MIR3143, PTCH1, RN7SL470P, LINC01948, LINC02313, RNF43, H2AC11, ADAMTSL4, PGAP3, TPX2, EPB41L4B, H2BC11, LINC01485, H2BC6, MANSC1, MRPL44, RN7SL277P, SEMA4B,
IDH1-AS1, PTGR3, SERPINA1, MRFAP1L1, SCYL1, SH3BGRL2, HNRNPF, MCU, SGMS1-AS1, HSP90AB1, PLEKHG2, PRR15L, KAAG1, RANBP3, HSPG2, JARID2, WIPI1, YOD1, DSG2-AS1, MROCKI, HMGCR, CREB3L1, RICTOR, DCDC2, RN7SL653P,
RN7SL163P, ARID3A, MB21D2, RN7SL551P, EHD1, SGMS1, RFX3-DT, DPM3, SPOPL, RNU6-1088P, MIDEAS, TMEM72-AS1, RN7SL688P, EDEM3, AJUBA, NKIRAS1, TTC33, CALCOCO2, CHTOP, TBC1D8-AS1, ARMC7, RHOF, ENO1, ENO1-AS1, PSMD1,
SLC29A1, MIR1208, MIR192, TGFB2, MIR194-2, GTPBP1, MBNL1-AS1, NAB2, RASSF4, HM13-AS1, NR1D2, LOH12CR2, BORCS5, MIR1260B, MIR4651, KIF13B, TFAP4, LINC00511, CEACAM16, MAP4K4, USP25, LINC01089, CIRBP-AS1, RNA5SP145, ELF3,
DHRS2, DCAF6, ZBTB38, RN7SL764P, PTBP3, HOXA6, TGFB2-AS1, BCL3, RIN2, LINC01792, LINC01818, SCNN1A, SETD1B, MAGI1-IT1, NR2F1-AS1, RNA5SP396, CYB5A, HABP2, MIR194-2HG, CXADR, ARHGAP12, LINC02292, C11orf91, CDC73, RN7SKP69,
RNU2-61P, NEMP1, GCNT3, SQOR, BAZ2B, SMCR2, CFAP141, PLA2G1B, ELOVL2-AS1, ATP7B, RN7SL346P, C2orf72, VTRNA2-1, AKIRIN1, RN7SL63P, LINC00899, CACNA1D, MPC2, C5orf63, ZNF775, ALG11, LINC01033, NR2F1, RNU6-1093P, SNORD3J,
S100A13, RN7SL394P, ATP5F1EP2, RNU6-406P, SIK3, SPRY1, HSPB1, PNKD, GRAMD1A, SERPINB1, CPD, ERF, HELZ, HAVCR1, ITGB1, ADCY10, BHLHE40-AS1, SUSD6, LINC00887, RNU6-304P, MYL12A, ELOVL2, AAMP, KRT15, BAMBI,
MIR5684, RDX, GNA13, LINC01273, PPP6R3, AMACR, MIR4482, LSM4, SALRNA1, VEGFA, TECTB, CTSB, FEM1C, MAFF, TP53I13, RNU6-1250P, TERF2, CABLES1, VASP, TM7SF2, HINT3, RNU6-391P, RN7SKP223, MIR2117, BHLHE40,
CDC42EP1, SRSF1, FLRT2, ABHD15, LINC01836, KANK1, LINC02902, MIR2117HG, AP2S1, TMEM105, FRK, CLIP1-AS1, KIF12, SIX1, APOC3, TMEM123, CARHSP1, DPP9, GSTO2, SOWAHA, COL21A1, RN7SL336P, CMBL, EML4, NAIF1,
SLC25A25, RNU4ATAC15P, ZNF516-DT, ZNF516, KLHL5, FOXO3, CYGB, CDC37L1-DT, LNCNEF, CDC37L1, PKD2L1, RRBP1, ABHD15-AS1, VPS54, MDS2, SCARA3, ANXA13, STAT1, B4GALT5, SLC13A2, ERO1A, HMOX1, MICAL2, TRIB1, JOSD1,
SLC25A13, HOXA3, PIGC, MAML2, ALDH1B1, RNU7-14P, RN7SKP272, SHC1, GLRX5, MIR6715A, KLB, SCARNA13, GALNT4, SCARB2, DAD1, NFYA, FEM1B, COBLL1, ERBB2, CKS1B, BLOC1S4, FAM47E, GPC6, SRSF10, ATE1OSP,
MAP1LC3B, PLRG1, MIR6787, MIR1293, GJD3, MIR4775, FES, RNU6-524P, ZFX-AS1, FGFR2, PERP, REEP3, ITIH2, DPP4, MIR2276, JMJD1C, POC1B-AS1, CXXC4, MIR6728, TCAF1, HGD, ATE1, LINC02067, POC1B, NQO2,
LINC01011, PRM1, MTHFS, ELOVL6, APOA4, MANBA, MRPL50, RNU6-952P, SMPDL3A, F2RL1, POC1B-GALNT4, SHB, ZFX, CREB3L2, ZNF189, ACTR3, MYMX, CDH1, SLC45A3, ZNHIT2, PSAP, GLRX, MIR548C, SNHG10, MIR620,
TMEM245, ZNF22, CDK5RAP3, MIR3140, MIR4258, SLC17A2, CMTM8, JMJD1C-AS1, ESYT1, ARSB, NRP1, RPS21, FIGN, SNHG16, ZC3H10, BMF, TMSB4X, HOXB-AS1, RNA5SP111, DDC, AKR1D1, PCED1B-AS1, CALML3-AS1, C2orf68, FTH1,
COA3, CNTD1, CCDC68, IL6R-AS1, FILIP1L, NFE2L1, MAGI1, RNU6-26P, SP9, PGCKA1, LINC01465, MIR92A1, JUNB, MIRLET7I, RN7SKP268, UGP2, TP53INP2, BANF2, ASXL1, MIR19B1, MIR23B, SMCO4, SNORD1C, FFAR2, MIR20A,
DIDO1, ZNF22-AS1, RN7SL752P, LINC02410, WWC1, JADE2, TMEM184B, PNRC2, SPATA6L, MIR19A, PTK2B, RN7SKP8, MIR27B, GID8, FZD4, CXCL17, MIR18A, CERK, LIFR-AS1, RPL27, HOXB2, SERPINE1, SERPINB6, PDE3B, LPIN2,
COLCA1, RPL41, MIR17, CHD3, SORL1, PSMA1, TRIM35, NUGGC, BAHCC1, IDH1, IFI35, PRM2, MAP3K20, ATF7IP2, PLA2G6, MIR4687, SMLR1, GLCE, MIR6750, BIRC3, TCIM, GRK5-IT1, IL6R, GATA6, CALML3,
S100A1, PIKFYVE, APOA1-AS, LGR4, DEAF1, BIRC2, PHTF2, RN7SL749P, KTN1-AS1, CASD1, H2BC5, HR, ZBTB40, AKIRIN2, TMEM60, THAP9, RN7SL79P, LINC01723, GRK5, MIR3074, SLC6A6, SERP2, MLXIP, ENKUR, CPSF4L,
EID3, PDK4, IRS2, ARHGAP32, SIRT4, LINC00837, AFDN, MIR3650, GATA6-AS1, MRPL49, REEP4, AFDN-DT, HOXB5, KISS1R, NAA38, CXXC4-AS1, SEL1L, THAP9-AS1, MIR7854, FAU, CREB3L4, SH3PXD2A, SPHK2, MIR6886, SLC39A1,
KRT7, HSD17B11, RPL18, MIR8082, PACSIN3, DHX8, SNORD1B, PAQR9-AS1, DOCK4, RPA3, ECH1, RNU2-31P, SNORA70F, ZNF579, ZNF277, RNY3P14, SEC31A, MIR23A, VPS37C, FBXO31, ACSL3, CFLAR-AS1, DUSP5, RNU6-1101P, SACK1E,
MIR181B2, MIR27A, MFRP, ANKRD12, RNU6-1010P, MIR6076, SNORD1A, DDB2, LINC01722, IFIT1B, RPS3, PRM3, SOS1, MIR24-2, C14orf93, RNU6-702P, FOSL2, SLC7A6, RNA5SP48, MIR6740, MIR583, LINC03042, RNU6-907P, JAK1, NCOA4,
TMEM212-IT1, SH3RF1, KYNU, ASB13, FIGNL1, NFE2L2, RNU6-1248P, NDUFV2-AS1, SNORD15A, LBR, KRT7-AS, KLF3-AS1, FRY-AS1, PAQR9, GIP, AGPS, NKX2-2, APOA1, MYC, FCHSD2, HCG11, MIR181A2, AHCY, ADGRD1-AS1, MKKS,
DCTPP1, LINC01517, GSTO1, CRYZL2P-SEC16B, PLEKHG3, PRDX1, RNU4-63P, U2SURP, ARHGAP19, ARHGAP19-SLIT1, RTKN, CEP68, SLC40A1, TMEM59, RN7SL541P, ATP13A3, TCEANC2, KLF9, KDF1, RNU6-884P, MIR4740, TMEM37, RNU6-247P, HOXB4, SLX4IP,
JUP, TLCD4, MIR10A, NANOS3, PKM, TMEM78, RNU5F-1, MIR4781, TGFBR2, KLF3, MIR548H2, PEDS1, MIR17HG, MYO1E, TIGD2, CCDC163, NTN4, H1-4, PEDS1-UBE2V1, TLCD4-RWDD3, MMACHC, MIR193BHG, FAM81A, CDX2, CSRP1,
MBNL3, FAM13A, PRRT2, PELI1, SLC22A23, UBALD2, C18orf63, TLE2, MCRIP1, SBK2, MIR3685, CATIP-AS1, CEBPB, FBXW8, RNU6-157P, PPP1R27, TACR2, TLE5, LINC00844, MIR378H, RNU6-1067P, ITGAV, PSMC6, LINC01276, RNU4-60P,
STIM1, PLPP6, LDLR, C5, ANXA9, ELP3, SH2D4A, TET2-AS1, CHMP4B, REPIN1, RNU6-1128P, RN7SKP180, RUFY3, SURF4, NFKBIZ, LINC01762, RNU6-178P, CNIH3, CCNL1, EEIG1, STKLD1, ABTB2, ZNF341-AS1, HOXB-AS3, ZNF326,
RN7SL200P, RN7SL223P, ABHD4, LINC00671, KRT86, HOXB3, LAMC1, MIR29B1, ATP13A3-DT, MAML3, LRP1-AS, HNRNPM, HOXB6, NAGLU, CEBPB-AS1, CFAP276, PYGO2, LINC00970, RAB11B, H1-6, ACOX2, H4C3, MIR4999, PDZD8, SPACA4,
MIR6738, GIPC2, MIR8085, PUM2, RNU7-38P, ELAPOR1, GASAL1, MIR6749, RNA5SP308, MIR6510, PTPN21, RAB11B-AS1, CASC11, PGPEP1, DNAJB4, FOXO1, SLC5A11, FUBP1, INTS6-AS1, ALDH18A1, MECOM, G6PC1, MIR4796, MIR320C1, SLC43A1,
TNP2, SLC9A8, SACK1C, JTB, LINC02398, SRSF12, STAG2, TMEM51, DBP, BASP1-AS1, TMEM51-AS1, MAZ, INTS6, MIR193B, LINC00870, RBFOX2, PSMA3-AS1, ARMH4, ZNRF1, ARID4A, CCDC85C, CBX2, LNX1-AS2, ZNF860, GSK3A,
RNU6-287P, SMIM19, RN7SL513P, FLAD1, CTBP2, HNF4A, NR1H3, ANO6, ACP2, LINC01730, AADAC, RNY4P20, LINC00589, LRMDA, LINC02099, C1QTNF6, PAGR1, SNORD15B, NKX2-2-AS1, MIR331, CFAP43, MIR6737, SPESP1, SEPTIN8, RNU6-784P,
NUDT7, LLGL2, PAX8-AS1, PTPRJ-AS1, SH3RF2, CNOT12, PIGU, CDH2, LIPC, MGAT5, R3HDM4, HOXA7, SIK2, MIR4429, WNK4, DUSP16, SLC20A2, VDAC1, GACAT3, PTP4A2, MIR4295, MFHAS1, KPNA7, TEAD1, SAMD13,
FAM174C, LINC01173, RN7SL18P, MIR8086
